Structure: adult olfactory receptor neuron Or33c/85e
Species: Drosophila melanogaster
Database: Alliance of Genome Resources curated wild-type expression
Description: Adult olfactory receptor neuron (ORN) that expresses Or33c and Or85e (Benton et al., 2025). Its dendrite transduces signals from maxillary palp basiconic sensillum pb2 and it responds to various odorants associated with plant matter (Benton et al., 2025). Its axon innervates antennal lobe glomerulus VC1, bilaterally (Benton et al., 2025). It expresses sNPF (Carlsson et al., 2010). It develops from an Nba precursor (Benton et al., 2025). There are approximately 12-14 of these cells on each side (Grabe et al., 2016; Benton et al., 2025).
Identifier: FBbt:00067036
Synonyms: adult ORN Or33c; adult ORN Or33c/85e; adult ORN Or85e; odorant receptor neuron Or33c; odorant receptor neuron Or85e; ORN (Or33c/85e)
Parent terms: is a adult antennal olfactory receptor neuron; is a maxillary palp olfactory receptor neuron; is a sNPF neuron; is a bilateral antennal lobe receptor neuron; is a adult neurosecretory neuron; is a adult peptidergic neuron

Genes expressed here (2):
- Or85e (Odorant receptor 85e): (adult stage, in situ reporter) PMID:16139208; (adult stage, in situ reporter) PMID:16139209; 5 more
- Or33c (Odorant receptor 33c): (adult stage, in situ reporter) PMID:16139208; (adult stage, in situ reporter) PMID:18614681; 2 more
